Organism: Homo sapiens
Source: Enrichr library HuBMAP ASCT plus B augmented w RNAseq Coexpression
Set type: marker genes of a cell type
Resource: https://hubmapconsortium.github.io/ccf-asct-reporter/

Genes (99):
- ABCA8 (ATP binding cassette subfamily A member 8)
- ACTA2 (actin alpha 2, smooth muscle)
- ACTG2 (actin gamma 2, smooth muscle)
- ADAM33 (ADAM metallopeptidase domain 33)
- ADAMTS2 (ADAM metallopeptidase with thrombospondin type 1 motif 2)
- ADAMTS5 (ADAM metallopeptidase with thrombospondin type 1 motif 5)
- ADGRL4 (adhesion G protein-coupled receptor L4)
- AEBP1 (AE binding protein 1)
- ANGPTL2 (angiopoietin like 2)
- AQP1 (aquaporin 1 (Colton blood group))
- ASPN (asporin)
- BGN (biglycan)
- C1QTNF5 (C1q and TNF related 5)
- C1R (complement C1r)
- C1S (complement C1s)
- C7 (complement C7)
- CCDC80 (coiled-coil domain containing 80)
- CCL21 (C-C motif chemokine ligand 21)
- CD248 (CD248 molecule)
- CDH11 (cadherin 11)
- CLEC14A (C-type lectin domain containing 14A)
- CNN1 (calponin 1)
- COL14A1 (collagen type XIV alpha 1 chain)
- COL15A1 (collagen type XV alpha 1 chain)
- COL1A1 (collagen type I alpha 1 chain)
- COL1A2 (collagen type I alpha 2 chain)
- COL3A1 (collagen type III alpha 1 chain)
- COL6A2 (collagen type VI alpha 2 chain)
- COL6A3 (collagen type VI alpha 3 chain)
- COX7A1 (cytochrome c oxidase subunit 7A1)
- CPXM2 (carboxypeptidase X, M14 family member 2)
- CRYAB (crystallin alpha B)
- CXCL12 (C-X-C motif chemokine ligand 12)
- DAAM2 (dishevelled associated activator of morphogenesis 2)
- DCN (decorin)
- DES (desmin)
- DPT (dermatopontin)
- EFEMP2 (EGF-like fibulin extracellular matrix protein 2)
- ELN (elastin)
- FBLN2 (fibulin 2)
- FBLN5 (fibulin 5)
- FBN1 (fibrillin 1)
- FIBIN (fin bud initiation factor homolog)
- FILIP1L (filamin A interacting protein 1 like)
- FMOD (fibromodulin)
- FNDC1 (fibronectin type III domain containing 1)
- HEPH (hephaestin)
- HSPB2 (heat shock protein family B (small) member 2)
- HSPB2-C11orf52 (HSPB2-C11orf52 readthrough (NMD candidate))
- HSPB6 (heat shock protein family B (small) member 6)
- HSPB7 (heat shock protein family B (small) member 7)
- ISLR (immunoglobulin superfamily containing leucine rich repeat)
- ITGA11 (integrin subunit alpha 11)
- ITGA8 (integrin subunit alpha 8)
- LAMA2 (laminin subunit alpha 2)
- LAMA4 (laminin subunit alpha 4)
- LDB2 (LIM domain binding 2)
- LIMS2 (LIM zinc finger domain containing 2)
- LMOD1 (leiomodin 1)
- LRRC32 (leucine rich repeat containing 32)
- LUM (lumican)
- MEDAG (mesenteric estrogen dependent adipogenesis)
- MFAP4 (microfibril associated protein 4)
- MGP (matrix Gla protein)
- MRGPRF (MAS related GPR family member F)
- MXRA5 (matrix remodeling associated 5)
- MYH11 (myosin heavy chain 11)
- MYL9 (myosin light chain 9)
- MYLK (myosin light chain kinase)
- MYOCD (myocardin)
- OLFML1 (olfactomedin like 1)
- OLFML3 (olfactomedin like 3)
- PAMR1 (peptidase domain containing associated with muscle regeneration 1)
- PDGFRA (platelet derived growth factor receptor alpha)
- PDGFRB (platelet derived growth factor receptor beta)
- PLAC9 (placenta associated 9)
- PLN (phospholamban)
- PODN (podocan)
- POSTN (periostin)
- PRELP (proline and arginine rich end leucine rich repeat protein)
- PRRX1 (paired related homeobox 1)
- PTGIS (prostaglandin I2 synthase)
- RASL12 (RAS like family 12)
- RHOJ (ras homolog family member J)
- SERPING1 (serpin family G member 1)
- SGCD (sarcoglycan delta)
- SLIT3 (slit guidance ligand 3)
- SOD3 (superoxide dismutase 3)
- SPARC (secreted protein acidic and cysteine rich)
- SSC5D (scavenger receptor cysteine rich family member with 5 domains)
- SULF1 (sulfatase 1)
- SYNPO2 (synaptopodin 2)
- TAGLN (transgelin)
- TEK (TEK receptor tyrosine kinase)
- THBS2 (thrombospondin 2)
- THY1 (Thy-1 cell surface antigen)
- TNS1 (tensin 1)
- VCAM1 (vascular cell adhesion molecule 1)
- VSTM4 (V-set and transmembrane domain containing 4)

Gene list: Airway Smooth Muscle (id:41)
